# CP466722

Organism: Homo sapiens
Source: DSigDB
Evidence: kinase inhibitor profiling, LINCS panel

Targets (120):
- AAK1 (AP2 associated kinase 1): 6.9% of control activity at 10uM
- ABL1 (ABL proto-oncogene 1, non-receptor tyrosine kinase): 0.2% of control activity at 10uM; 0.0% of control activity at 10uM; 0.3% of control activity at 10uM; 2.6% of control activity at 10uM
- ACVR1 (activin A receptor type 1): 0.2% of control activity at 10uM
- ACVR1B (activin A receptor type 1B): 14.0% of control activity at 10uM
- ACVRL1 (activin A receptor like type 1): 15.0% of control activity at 10uM
- ANKK1 (ankyrin repeat and kinase domain containing 1): 12.0% of control activity at 10uM
- AURKA (aurora kinase A): 15.0% of control activity at 10uM
- AURKB (aurora kinase B): 0.4% of control activity at 10uM
- AURKC (aurora kinase C): 6.2% of control activity at 10uM
- AXL (AXL receptor tyrosine kinase): 6.0% of control activity at 10uM
- BLK (BLK proto-oncogene, Src family tyrosine kinase): 8.8% of control activity at 10uM
- BMP2K (BMP2 inducible kinase): 7.1% of control activity at 10uM
- BMPR1A (bone morphogenetic protein receptor type 1A): 1.4% of control activity at 10uM
- BMPR1B (bone morphogenetic protein receptor type 1B): 0.3% of control activity at 10uM
- BMPR2 (bone morphogenetic protein receptor type 2): 14.0% of control activity at 10uM
- BRSK2 (BR serine/threonine kinase 2): 14.0% of control activity at 10uM
- CAMKK2 (calcium/calmodulin dependent protein kinase kinase 2): 9.1% of control activity at 10uM
- CDK7 (cyclin dependent kinase 7): 5.4% of control activity at 10uM
- CDKL2 (cyclin dependent kinase like 2): 2.0% of control activity at 10uM
- CDKL3 (cyclin dependent kinase like 3): 5.3% of control activity at 10uM
- CDKL5 (cyclin dependent kinase like 5): 0.3% of control activity at 10uM
- CLK1 (CDC like kinase 1): 0.6% of control activity at 10uM
- CLK2 (CDC like kinase 2): 1.8% of control activity at 10uM
- CLK3 (CDC like kinase 3): 3.6% of control activity at 10uM
- CLK4 (CDC like kinase 4): 2.2% of control activity at 10uM
- COQ8A (coenzyme Q8A): 10.0% of control activity at 10uM
- COQ8B (coenzyme Q8B): 14.0% of control activity at 10uM
- CSNK1A1 (casein kinase 1 alpha 1): 1.4% of control activity at 10uM
- CSNK1D (casein kinase 1 delta): 2.8% of control activity at 10uM
- CSNK1E (casein kinase 1 epsilon): 1.6% of control activity at 10uM
- CSNK1G2 (casein kinase 1 gamma 2): 1.1% of control activity at 10uM
- CSNK2A1 (casein kinase 2 alpha 1): 4.4% of control activity at 10uM
- CSNK2A2 (casein kinase 2 alpha 2): 5.2% of control activity at 10uM
- DAPK1 (death associated protein kinase 1): 3.6% of control activity at 10uM
- DAPK2 (death associated protein kinase 2): 12.0% of control activity at 10uM
- DAPK3 (death associated protein kinase 3): 4.6% of control activity at 10uM
- DYRK1A (dual specificity tyrosine phosphorylation regulated kinase 1A): 0.1% of control activity at 10uM
- DYRK1B (dual specificity tyrosine phosphorylation regulated kinase 1B): 2.0% of control activity at 10uM
- DYRK2 (dual specificity tyrosine phosphorylation regulated kinase 2): 0.3% of control activity at 10uM
- EIF2AK4 (eukaryotic translation initiation factor 2 alpha kinase 4): 1.6% of control activity at 10uM
- EPHA1 (EPH receptor A1): 14.0% of control activity at 10uM
- EPHA3 (EPH receptor A3): 11.0% of control activity at 10uM
- EPHB6 (EPH receptor B6): 2.2% of control activity at 10uM
- ERBB3 (erb-b2 receptor tyrosine kinase 3): 9.0% of control activity at 10uM
- FLT3 (fms related receptor tyrosine kinase 3): 5.6% of control activity at 10uM; 0.4% of control activity at 10uM; 3.4% of control activity at 10uM; 3.2% of control activity at 10uM
- FLT4 (fms related receptor tyrosine kinase 4): 14.0% of control activity at 10uM
- GAK (cyclin G associated kinase): 2.6% of control activity at 10uM
- GRK7 (G protein-coupled receptor kinase 7): 11.0% of control activity at 10uM
- HCK (HCK proto-oncogene, Src family tyrosine kinase): 12.0% of control activity at 10uM
- HIPK1 (homeodomain interacting protein kinase 1): 0.6% of control activity at 10uM
- HIPK2 (homeodomain interacting protein kinase 2): 0.7% of control activity at 10uM
- HIPK3 (homeodomain interacting protein kinase 3): 0.0% of control activity at 10uM
- HIPK4 (homeodomain interacting protein kinase 4): 6.0% of control activity at 10uM
- IKBKE (inhibitor of nuclear factor kappa B kinase subunit epsilon): 9.6% of control activity at 10uM
- IRAK1 (interleukin 1 receptor associated kinase 1): 2.8% of control activity at 10uM
- IRAK3 (interleukin 1 receptor associated kinase 3): 12.0% of control activity at 10uM
- IRAK4 (interleukin 1 receptor associated kinase 4): 5.8% of control activity at 10uM
- JAK1 (Janus kinase 1): 0.4% of control activity at 10uM
- KIT (KIT proto-oncogene, receptor tyrosine kinase): 10.0% of control activity at 10uM; 4.5% of control activity at 10uM; 12.0% of control activity at 10uM; 0.2% of control activity at 10uM
- LATS2 (large tumor suppressor kinase 2): 11.0% of control activity at 10uM
- LCK (LCK proto-oncogene, Src family tyrosine kinase): 5.2% of control activity at 10uM
- MAP2K4 (mitogen-activated protein kinase kinase 4): 3.8% of control activity at 10uM
- MAP2K5 (mitogen-activated protein kinase kinase 5): 1.1% of control activity at 10uM
- MAP3K19 (mitogen-activated protein kinase kinase kinase 19): 0.5% of control activity at 10uM
- MAP3K20 (mitogen-activated protein kinase kinase kinase 20): 4.5% of control activity at 10uM
- MAP3K7 (mitogen-activated protein kinase kinase kinase 7): 15.0% of control activity at 10uM
- MAPK10 (mitogen-activated protein kinase 10): 1.4% of control activity at 10uM
- MAPK11 (mitogen-activated protein kinase 11): 8.2% of control activity at 10uM
- MAPK15 (mitogen-activated protein kinase 15): 0.6% of control activity at 10uM
- MAPK8 (mitogen-activated protein kinase 8): 12.0% of control activity at 10uM
- MAPK9 (mitogen-activated protein kinase 9): 1.5% of control activity at 10uM
- MELK (maternal embryonic leucine zipper kinase): 9.2% of control activity at 10uM
- MKNK2 (MAPK interacting serine/threonine kinase 2): 8.4% of control activity at 10uM
- MTOR (mechanistic target of rapamycin kinase): 5.0% of control activity at 10uM
- MYLK (myosin light chain kinase): 0.8% of control activity at 10uM
- NEK6 (NIMA related kinase 6): 0.2% of control activity at 10uM
- NEK7 (NIMA related kinase 7): 1.4% of control activity at 10uM
- NEK9 (NIMA related kinase 9): 2.2% of control activity at 10uM
- NLK (nemo like kinase): 6.6% of control activity at 10uM
- PAK3 (p21 (RAC1) activated kinase 3): 12.0% of control activity at 10uM
- PDGFRB (platelet derived growth factor receptor beta): 3.4% of control activity at 10uM
- PI4KB (phosphatidylinositol 4-kinase beta): 9.8% of control activity at 10uM
- PIK3C2B (phosphatidylinositol-4-phosphate 3-kinase catalytic subunit type 2 beta): 0.4% of control activity at 10uM
- PIK3C2G (phosphatidylinositol-4-phosphate 3-kinase catalytic subunit type 2 gamma): 8.2% of control activity at 10uM
- PIK3CA (phosphatidylinositol-4,5-bisphosphate 3-kinase catalytic subunit alpha): 2.8% of control activity at 10uM
- PIK3CB (phosphatidylinositol-4,5-bisphosphate 3-kinase catalytic subunit beta): 5.0% of control activity at 10uM
- PIK3CD (phosphatidylinositol-4,5-bisphosphate 3-kinase catalytic subunit delta): 5.0% of control activity at 10uM
- PIK3CG (phosphatidylinositol-4,5-bisphosphate 3-kinase catalytic subunit gamma): 3.1% of control activity at 10uM
- PIM1 (Pim-1 proto-oncogene, serine/threonine kinase): 15.0% of control activity at 10uM
- PIM3 (Pim-3 proto-oncogene, serine/threonine kinase): 7.6% of control activity at 10uM
- PIP4K2C (phosphatidylinositol-5-phosphate 4-kinase type 2 gamma): 1.1% of control activity at 10uM
- PIP5K1A (phosphatidylinositol-4-phosphate 5-kinase type 1 alpha): 6.4% of control activity at 10uM
- PIP5K1C (phosphatidylinositol-4-phosphate 5-kinase type 1 gamma): 5.0% of control activity at 10uM
- PLK2 (polo like kinase 2): 13.0% of control activity at 10uM
- PLK4 (polo like kinase 4): 0.2% of control activity at 10uM
- RET (ret proto-oncogene): 14.0% of control activity at 10uM
- RIOK2 (RIO kinase 2): 2.0% of control activity at 10uM
- RIPK2 (receptor interacting serine/threonine kinase 2): 2.6% of control activity at 10uM
- RIPK4 (receptor interacting serine/threonine kinase 4): 12.0% of control activity at 10uM
- RPS6KA1 (ribosomal protein S6 kinase A1): 14.0% of control activity at 10uM
- RPS6KA3 (ribosomal protein S6 kinase A3): 2.8% of control activity at 10uM
- RPS6KA4 (ribosomal protein S6 kinase A4): 9.9% of control activity at 10uM; 0.6% of control activity at 10uM
- RPS6KA6 (ribosomal protein S6 kinase A6): 6.2% of control activity at 10uM
- RPS6KB1 (ribosomal protein S6 kinase B1): 2.6% of control activity at 10uM
- SRC (SRC proto-oncogene, non-receptor tyrosine kinase): 6.7% of control activity at 10uM
- STK10 (serine/threonine kinase 10): 12.0% of control activity at 10uM
- STK16 (serine/threonine kinase 16): 2.8% of control activity at 10uM
- STK17A (serine/threonine kinase 17a): 1.6% of control activity at 10uM
- STK17B (serine/threonine kinase 17b): 9.4% of control activity at 10uM
- STK33 (serine/threonine kinase 33): 6.4% of control activity at 10uM
- STK36 (serine/threonine kinase 36): 7.4% of control activity at 10uM
- TAOK1 (TAO kinase 1): 3.2% of control activity at 10uM
- TGFBR1 (transforming growth factor beta receptor 1): 14.0% of control activity at 10uM
- TGFBR2 (transforming growth factor beta receptor 2): 9.0% of control activity at 10uM
- TNK1 (tyrosine kinase non receptor 1): 11.0% of control activity at 10uM
- TYK2 (tyrosine kinase 2): 0.0% of control activity at 10uM
- ULK1 (unc-51 like autophagy activating kinase 1): 6.6% of control activity at 10uM
- ULK2 (unc-51 like autophagy activating kinase 2): 3.0% of control activity at 10uM
- ULK3 (unc-51 like kinase 3): 10.0% of control activity at 10uM
- VRK2 (VRK serine/threonine kinase 2): 9.8% of control activity at 10uM
